microRNA set: Zfp512
Species: Mus musculus
Database: miEAA, miRTarBase mature

microRNAs (2):
- mmu-miR-181a-5p
- mmu-miR-340-5p
